Abnormal male germ cell morphology
Homo sapiens, Human Phenotype Ontology gene annotations

A structural anomaly of a male reproductive cell.

Identifier: HP:0012863
Parent terms: is a Abnormal germ cell morphology
Child terms with annotated genes: Abnormal sperm morphology (76)

Genes with this phenotype in their diseases (1):
- NANOS1 (nanos C2HC-type zinc finger 1): spermatogenic failure 12 (OMIM:615413)

Further genes annotated to more specific terms (76):
ACR, ACTL7A, ACTL9, AK7, AK9, AKAP3, ARMC2, AURKC, BRDT, BRWD1, CATIP, CATSPER2, CATSPERT, CCDC146, CCDC34, CCDC62, CCIN, CDC14A, CEP112, CFAP206, CFAP251, CFAP43, CFAP44, CFAP47, CFAP54,
CFAP57, CFAP58, CFAP61, CFAP65, CFAP69, CFAP70, CFAP74, CFAP91, CT55, CYLC1, DNAH1, DNAH10, DNAH12, DNAH17, DNAH2, DNAH7, DNAH8, DNALI1, DNHD1, DPY19L2, DRC1, DZIP1, FBXO43, FKBP6, FSHB,
FSIP2, GBA2, GGN, IFT74, IQCN, KCNU1, KLHL10, LRRC23, NUP210L, PMFBP1, PPP2R3C, QRICH2, SEPTIN12, SPACA1, SPATA16, SPEF2, SSX1, STK33, STRC, SUN5, TEKT3, TSGA10, TTC29, USP26, WDR19,
ZPBP
